Organism: Homo sapiens
Source: CellMarker 2.0
Tissue: Breast
Condition: Breast Cancer

Marker genes (14):
- CD2 (CD2 molecule): experiment (PMID 31623682)
- CD28 (CD28 molecule): experiment (PMID 31623682)
- CD3D (CD3 delta subunit of T-cell receptor complex): experiment (PMID 31623682)
- CD3E (CD3 epsilon subunit of T-cell receptor complex): experiment (PMID 31623682)
- CD3G (CD3 gamma subunit of T-cell receptor complex): experiment (PMID 31623682)
- CD8A (CD8 subunit alpha): reported as CD8; experiment (PMID 31623682, 33250890, 35235873)
- GZMA (granzyme A): experiment (PMID 31623682)
- GZMB (granzyme B): experiment (PMID 31623682)
- IL2RA (interleukin 2 receptor subunit alpha): reported as CD25; experiment (PMID 30556901)
- LAPTM5 (lysosomal protein transmembrane 5): experiment (PMID 31623682)
- NKG7 (natural killer cell granule protein 7): experiment (PMID 31623682)
- PRF1 (perforin 1): experiment (PMID 31623682)
- PTPRC (protein tyrosine phosphatase receptor type C): experiment (PMID 31623682)
- VIM (vimentin): experiment (PMID 31623682)

Cell type: Cytotoxic T cell, Breast, Breast Cancer
Cell Ontology: CL:0000910
Papers: Correlation of cell‐surface CD8 levels with function, phenotype and transcriptome of naive CD8 T cells. Immunology 2019 (PMID 30556901) | Dissociation of solid tumor tissues with cold active protease for single-cell RNA-seq minimizes conserved collagenase-associated stress responses. Genome biology 2019 (PMID 31623682) | The Expression Pattern and Clinical Significance of the Immune Checkpoint Regulator VISTA in Human Breast Cancer. Frontiers in immunology 2020 (PMID 33250890) | Pathological response and predictive role of tumour-infiltrating lymphocytes in HER2-positive early breast cancer treated with neoadjuvant pyrotinib plus trastuzumab and chemotherapy (Panphila): a multicentre phase 2 trial. European journal of cancer (Oxford, England : 1990) 2022 (PMID 35235873)
